GO term: positive regulation of macroautophagy
Species: Macaca mulatta
Database: Gene Ontology annotations
Description: Any process, such as recognition of nutrient depletion, that activates or increases the rate of macroautophagy to bring cytosolic macromolecules to the vacuole/lysosome for degradation.
Identifier: GO:0016239
Synonyms: positive regulation of starvation-induced autophagy; up regulation of macroautophagy; up-regulation of macroautophagy; upregulation of macroautophagy
Parent terms: is a positive regulation of autophagy; is a regulation of macroautophagy
Regulates: positively regulates macroautophagy
Child terms with annotated genes: positive regulation of reticulophagy (3); positive regulation of autophagosome maturation (5); positive regulation of mitophagy (17); positive regulation of xenophagy (4); positive regulation of lipophagy (2); positive regulation of aggrephagy (5); positive regulation of autophagosome assembly (20)
Aspect: biological process
Evidence codes: IBA biological aspect of ancestor; IEA electronic annotation; ISS sequence or structural similarity

Genes annotated directly (4):
- WDR24 (WD repeat domain 24): involved in, IBA
- IL4 (interleukin 4): involved in, IEA; ISS
- SESN1 (sestrin 1): involved in, IBA
- SESN3 (sestrin 3): involved in, IBA

Genes annotated directly: involved in, IBA; IEA (5):
RUFY4, SESN2, STING1, TRIM13, TSC2

Genes annotated directly: involved in, IEA (8):
- C9orf72 (C9orf72-SMCR8 complex subunit)
- GNAI3 (G protein subunit alpha i3)
- LACRT (lacritin)
- MAP3K7 (mitogen-activated protein kinase kinase kinase 7)
- PINK1 (PTEN induced kinase 1)
- SIRT1 (sirtuin 1)
- TBK1 (TANK binding kinase 1)
- WAC (WW domain containing adaptor with coiled-coil)

Further genes annotated to more specific terms (50):
- ADRB2 (adrenoceptor beta 2)
- AMBRA1 (autophagy and beclin 1 regulator 1)
- ATG2A (autophagy related 2A)
- ATM (ATM serine/threonine kinase)
- ATP5IF1 (ATP synthase inhibitory factor subunit 1)
- BAG3 (BAG cochaperone 3)
- CALCOCO2 (calcium binding and coiled-coil domain 2)
- CDK5RAP3 (CDK5 regulatory subunit associated protein 3)
- CERS1 (ceramide synthase 1)
- CHEK2 (checkpoint kinase 2)
- DDRGK1 (DDRGK domain containing 1)
- DELE1 (DAP3 binding cell death enhancer 1)
- EIF2AK1 (eukaryotic translation initiation factor 2 alpha kinase 1)
- FBXO7 (F-box protein 7)
- FYCO1 (FYVE and coiled-coil domain autophagy adaptor 1)
- HDAC6 (histone deacetylase 6)
- HK2 (hexokinase 2)
- HSPB8 (heat shock protein family B (small) member 8)
- HTT (huntingtin)
- HUWE1 (HECT, UBA and WWE domain containing E3 ubiquitin protein ligase 1)
- KAT5 (lysine acetyltransferase 5)
- LRSAM1 (leucine rich repeat and sterile alpha motif containing 1)
- MOAP1 (modulator of apoptosis 1)
- MUL1 (mitochondrial E3 ubiquitin protein ligase 1)
- OPTN (optineurin)
- PIP4K2A (phosphatidylinositol-5-phosphate 4-kinase type 2 alpha)
- PIP4K2B (phosphatidylinositol-5-phosphate 4-kinase type 2 beta)
- PIP4K2C (phosphatidylinositol-5-phosphate 4-kinase type 2 gamma)
- PRKN (parkin RBR E3 ubiquitin protein ligase)
- RAB3GAP1 (RAB3 GTPase activating protein catalytic subunit 1)
- RAB3GAP2 (RAB3 GTPase activating non-catalytic protein subunit 2)
- RALB (RAS like proto-oncogene B)
- RNF31 (ring finger protein 31)
- SH3GLB1 (SH3 domain containing GRB2 like, endophilin B1)
- SLC25A4 (solute carrier family 25 member 4)
- SMCR8 (SMCR8-C9orf72 complex subunit)
- SNX18 (sorting nexin 18)
- SNX30 (sorting nexin family member 30)
- SNX4 (sorting nexin 4)
- SNX7 (sorting nexin 7)
- TOM1 (target of myb1 membrane trafficking protein)
- TOMM7 (translocase of outer mitochondrial membrane 7)
- TRIM32 (tripartite motif containing 32)
- UBE2A (ubiquitin conjugating enzyme E2 A)
- UFL1 (UFM1 specific ligase 1)
- USP33 (ubiquitin specific peptidase 33)
- VPS13D (vacuolar protein sorting 13 homolog D)
- WDR45 (WD repeat domain 45)
- WIPI1 (WD repeat domain, phosphoinositide interacting 1)
- ZDHHC19 (zinc finger DHHC-type palmitoyltransferase 19)
